Organism: Homo sapiens
Source: DisGeNET, all sources
Class: Finding

Score 0.1 to 0.3 (27):
ATP6V1A BRAF EGF HAL IVD MECP2 PGM3 SDHA SDHB SDHD SMARCA2 TPP2 AIFM1 UBE4A TBX4 IRX5 TBR1 ADNP ZBTB20 PHGDH WAC CNNM2 TMEM70 ARID1B IRF2BPL
SHANK3 SDHAF1

Disease: Moderate global developmental delay
UMLS: C2237142
